Organism: Homo sapiens
Source: DoRothEA, low-confidence levels D and E
Confidence scale: A (highest, curated) to E (lowest, predicted from motifs or co-expression)

Confidence E, positive mode of regulation (609):
ABCA2, ABCD4, ABHD17A, ABHD6, ABI2, ABLIM3, ABTB1, ACAP3, ACD, ACTR1B, ACVRL1, ADAM15, ADAMTS10, ADAMTS13, ADAMTS7, ADCY4, ADCY6, ADD1, ADGRF5, ADISSP, ADM5, AFAP1L1, AFAP1L2, AGER, AHDC1,
AIF1L, AKNA, ALS2CL, ANKLE1, ANKRD10, ANKRD13B, ANKRD13D, ANO2, APOA1, AQP7, ARAP3, ARHGAP19, ARHGAP27, ARHGAP29, ARHGAP31, ARHGAP33, ARHGAP4, ARHGEF1, ARHGEF15, ARHGEF17, ARHGEF2, ARHGEF40, ARRDC1, ARVCF, ASGR1,
ATN1, ATP2A3, ATP8B3, AVPR2, B3GNT9, BACC1, BAHCC1, BAIAP3, BCAM, BCL6B, BEND7, BOK, BRICD5, BST2, BTBD6, BTNL9, C1orf115, C20orf204, C20orf96, C2CD2, C2CD4C, C2orf81, C3orf62, C6orf163, C8orf58,
CABIN1, CACFD1, CACNB1, CAMKK2, CAPN10, CARMIL2, CASKIN2, CASTOR1, CAVIN1, CBFA2T3, CBLN3, CBX2, CCDC188, CCDC68, CCDC88C, CCDC92, CCM2L, CCND3, CCNP, CCR10, CD34, CD36, CD99L2, CDH15, CDH24,
CDH5, CDKN1C, CENPT, CEP131, CHKA, CHST12, CHST14, CLDN15, CLDN9, CLEC11A, CMTM3, CNGA1, COL11A2, COL27A1, COL5A3, COX4I2, CPLX1, CPNE2, CRACR2B, CRAMP1, CRIP2, CRTC1, CRYGS, CSF1, CSK,
CTBP1, CTIF, CYGB, CYP46A1, CYYR1, DAB2IP, DCBLD1, DDAH2, DEF8, DELE1, DENND2A, DENND4B, DENND6B, DFFB, DGAT1, DGCR6, DGKZ, DIPK2B, DLG4, DLL1, DMPK, DNMT3A, DOCK6, DOK1, DOK4,
DTX3, EBF3, EBF4, ECHDC2, EFCC1, EFEMP2, EFNB1, EGFL7, EGFL8, EGLN2, ELFN1, ELMO1, ENG, EP400P1, EPOR, ESAM, EVA1B, EXOC3L1, EXTL1, FAAP20, FAM162B, FAM167B, FAM171A1, FAM229A, FASTK,
FBXL12, FBXL6, FBXO44, FCGRT, FES, FGD1, FGD5, FGF17, FGFR4, FGFRL1, FHIP2B, FHOD1, FLI1, FLT3LG, FLT4, FMNL3, FOXS1, FRMD3, FSCN1, FUT1, FXYD2, FXYD6, FZD4, GAB3, GABBR1,
GAL3ST1, GALT, GARRE1, GAS2L1, GAS6, GATA2, GATA3, GATD1, GBGT1, GDI1, GDPD3, GDPD5, GFOD1, GGT7, GHDC, GIPC3, GIT1, GJC1, GLIS2, GLYCTK, GNB3, GNG11, GNG7, GPR153, GPRC5B,
GPRC5C, GPS2, GPSM1, GRIP2, HCN3, HDAC10, HDAC7, HECW2, HEG1, HEY2, HGFAC, HID1, HIGD1B, HIP1, HIP1R, HLX, HOXB3, HPCAL1, HS3ST1, HSD17B3, HSPA12B, HVCN1, ICAM2, IFFO1, IL11RA,
IL15RA, IL27RA, IL3RA, IMPDH1, INF2, INPP5E, INPPL1, IQSEC1, IQSEC3, IRF4, IRGQ, ISCU, ISYNA1, ITPKB, ITPR3, IZUMO1, JAG2, JDP2, KANK3, KAT2A, KCNC4, KCND1, KCTD15, KIAA1217, KIF26A,
KLC1, KLHL3, KPTN, LAMB2, LCAT, LDB2, LDHA, LHX6, LIME1, LIMS2, LMF2, LMO2, LMTK1, LOXL3, LRRC45, LRRC4B, LRRC71, LRRC8C, LTBP3, LYL1, LZTS2, MAP3K11, MAP3K12, MAP4K2, MAPK11,
MAPK12, MAPK8IP1, MATCAP1, MBD3, MCRIP2, MDC1, MEN1, METRN, MFNG, MGAT3, MGAT4B, MGLL, MIB2, MICAL1, MIER2, MLLT6, MMP15, MMRN2, MOV10, MRPL38, MTG2, MUS81, MXD4, MYCT1, MYH7B,
MYO15A, MYO15B, NAPRT, NAT14, NCKAP5L, NEIL1, NEK3, NES, NEURL1B, NGF, NHERF2, NIPAL3, NIPSNAP3B, NISCH, NLGN2, NLRP1, NME3, NOL4L, NOSTRIN, NOTCH1, NOTCH4, NOVA2, NPDC1, NPIPA3, NQO2,
NR1H3, NR2F6, NRBP2, NRF1, NRG2, NTHL1, NUDT16L1, NYNRIN, OAZ2, OBSCN, OGG1, ORAI2, OSBPL7, OXER1, P3H4, PACS2, PALD1, PALM, PARP10, PARP12, PAXX, PCBP4, PCDH12, PCGF2, PCSK4,
PCTP, PEAR1, PGGHG, PHLDB1, PHLPP2, PIAS4, PIEZO1, PIK3R3, PISD, PITPNM2, PKD1, PKN1, PKN3, PLA2G4C, PLCB3, PLCG1, PLEKHG2, PLEKHG5, PLEKHH3, PLXNB2, PLXND1, PNMA8B, PODXL, POLB, POU6F1,
PPFIA3, PPM1F, PPM1M, PPP1R13B, PPP1R16B, PPP1R26, PPT2-EGFL8, PRCD, PRDM16, PRICKLE4, PRKD2, PRR14, PRR29, PRRT1, PTCH2, PTGR3, PTH1R, PTOV1, PTPRB, PTPRN2, PXN, PZP, QRICH2, QTRT1, RAB11FIP3,
RAC3, RAMP2, RAPGEF1, RAPGEF3, RASGRF2, RASGRP2, RASIP1, RBM4B, RET, RFNG, RFTN2, RGL2, RGL3, RGS11, RGS12, RGS6, RIPOR1, RNF125, RNF144A, RNF166, RNF207, RNF215, RNPEPL1, ROBO3, ROBO4,
RPP25, RPS6KA4, RRAS, RUSC1, SAMD14, SCAMP4, SCARF1, SCARF2, SCN1B, SCN4A, SCNN1D, SCRN2, SCX, SEMA3F, SEMA3G, SEMA4C, SEMA4F, SEMA4G, SEMA5B, SEMA6C, SEPTIN4, SETD1A, SFI1, SFXN3, SH2B3,
SH2D3C, SHANK3, SHC2, SHE, SHF, SHFL, SHROOM1, SHROOM4, SIGIRR, SIN3B, SIPA1, SIX5, SKI, SLC12A4, SLC12A7, SLC12A9, SLC17A7, SLC25A42, SLC26A10P, SLC26A11, SLC27A1, SLC27A3, SLC2A4RG, SLC35G2, SLC46A1,
SLC75A1, SLFN11, SMAD6, SMARCD3, SMO, SNCG, SORBS3, SOX13, SOX18, SOX8, SPACA6, SPTAN1, SPTBN1, SRRM3, SSBP4, SSPOP, ST3GAL2, ST3GAL5, STARD3, STARD8, STK11, STK25, STMN3, STRN4, STX1A,
SYCP2, TAF1C, TAL1, TAOK2, TAS1R3, TBC1D13, TBCD, TBKBP1, TBX2, TBX3, TCEA2, TCF15, TCF3, TCF7L1, TDRD10, TDRP, TECPR1, TEK, THSD1, TIE1, TINAGL1, TIPE1, TJAP1, TK2, TLE2,
TLE5, TM4SF18, TMC6, TMC7, TMC8, TMCO4, TMEM120B, TMEM121, TMEM201, TMEM204, TMEM255B, TMEM273, TMEM44, TMEM74B, TMEM88, TNFRSF14, TNFRSF25, TNFRSF4, TNS2, TOR4A, TP53I13, TRIB2, TRIM25, TRIM3, TRIM65,
TRIOBP, TSPAN14, TSPAN4, TSPAN9, TTC28, TTYH2, TUBGCP6, UCKL1, UNC119, URGCP, USHBP1, VAMP1, VAMP5, VASH1, WDR13, WHRN, WTIP, ZC3H7B, ZDHHC14, ZDHHC8, ZFP92, ZFTA, ZFTRAF1, ZFYVE28, ZMIZ2,
ZNF205, ZNF362, ZNF382, ZNF423, ZNF467, ZNF671, ZNF76, ZNF781, ZNF786

Transcription factor: ZBTB46 (zinc finger and BTB domain containing 46)
